Organism: Homo sapiens
Source: Enrichr library Tabula Sapiens
Set type: marker genes of a cell type
Resource: https://tabula-sapiens-portal.ds.czbiohub.org/

Genes (100):
- ACSL1 (acyl-CoA synthetase long chain family member 1)
- ACTG1 (actin gamma 1)
- ACTR2 (actin related protein 2)
- ALOX5AP (arachidonate 5-lipoxygenase activating protein)
- ANP32A (acidic nuclear phosphoprotein 32 family member A)
- ARHGDIB (Rho GDP dissociation inhibitor beta)
- ARPC5 (actin related protein 2/3 complex subunit 5)
- ATP5F1E (ATP synthase F1 subunit epsilon)
- B2M (beta-2-microglobulin)
- BASP1 (brain abundant membrane attached signal protein 1)
- BCL2A1 (BCL2 related protein A1)
- BCL6 (BCL6 transcription repressor)
- BTG1 (BTG anti-proliferation factor 1)
- CD177 (CD177 molecule)
- CD55 (CD55 molecule (Cromer blood group))
- CEBPB (CCAAT enhancer binding protein beta)
- CFLAR (CASP8 and FADD like apoptosis regulator)
- CSF3R (colony stimulating factor 3 receptor)
- CST7 (cystatin F)
- CTSS (cathepsin S)
- CXCL8 (C-X-C motif chemokine ligand 8)
- CYBA (cytochrome b-245 alpha chain)
- DDX5 (DEAD-box helicase 5)
- EVI2B (ecotropic viral integration site 2B)
- FCER1G (Fc epsilon receptor Ig)
- FKBP5 (FKBP prolyl isomerase 5)
- FOS (Fos proto-oncogene, AP-1 transcription factor subunit)
- FPR1 (formyl peptide receptor 1)
- FTH1 (ferritin heavy chain 1)
- FTL (ferritin light chain)
- FYB1 (FYN binding protein 1)
- G0S2 (G0/G1 switch 2)
- GAPDH (glyceraldehyde-3-phosphate dehydrogenase)
- GCA (grancalcin)
- H3-3A (H3.3 histone A)
- H3-3B (H3.3 histone B)
- HLA-A (major histocompatibility complex, class I, A)
- HLA-B (major histocompatibility complex, class I, B)
- HLA-C (major histocompatibility complex, class I, C)
- HLA-E (major histocompatibility complex, class I, E)
- HMGB2 (high mobility group box 2)
- IER2 (immediate early response 2)
- IFITM2 (interferon induced transmembrane protein 2)
- IL1R2 (interleukin 1 receptor type 2)
- IQGAP1 (IQ motif containing GTPase activating protein 1)
- IRAK3 (interleukin 1 receptor associated kinase 3)
- ITM2B (integral membrane protein 2B)
- KLF6 (KLF transcription factor 6)
- LITAF (lipopolysaccharide induced TNF factor)
- LSP1 (lymphocyte specific protein 1)
- MCL1 (MCL1 apoptosis regulator, BCL2 family member)
- MEGF9 (multiple EGF like domains 9)
- MMP9 (matrix metallopeptidase 9)
- MNDA (myeloid cell nuclear differentiation antigen)
- MT-CO1 (mitochondrially encoded cytochrome c oxidase I)
- MT-CO2 (mitochondrially encoded cytochrome c oxidase II)
- MT-CO3 (mitochondrially encoded cytochrome c oxidase III)
- MT-ND1 (mitochondrially encoded NADH dehydrogenase 1)
- MT-ND3 (mitochondrially encoded NADH dehydrogenase 3)
- MT-ND4 (mitochondrially encoded NADH dehydrogenase 4)
- MXD1 (MAX dimerization protein 1)
- MYL12A (myosin light chain 12A)
- MYL6 (myosin light chain 6)
- NAMPT (nicotinamide phosphoribosyltransferase)
- NFKBIA (NFKB inhibitor alpha)
- NFKBIZ (NFKB inhibitor zeta)
- OAZ1 (ornithine decarboxylase antizyme 1)
- PFN1 (profilin 1)
- PNRC1 (proline rich nuclear receptor coactivator 1)
- PTPRC (protein tyrosine phosphatase receptor type C)
- PYGL (glycogen phosphorylase L)
- RESF1 (retroelement silencing factor 1)
- RGS2 (regulator of G protein signaling 2)
- RIPOR2 (RHO family interacting cell polarization regulator 2)
- S100A11 (S100 calcium binding protein A11)
- S100A12 (S100 calcium binding protein A12)
- S100A4 (S100 calcium binding protein A4)
- S100A6 (S100 calcium binding protein A6)
- S100A8 (S100 calcium binding protein A8)
- S100A9 (S100 calcium binding protein A9)
- S100P (S100 calcium binding protein P)
- SDCBP (syndecan binding protein)
- SELL (selectin L)
- SERPINA1 (serpin family A member 1)
- SH3BGRL3 (SH3 domain binding glutamate rich protein like 3)
- SLC25A37 (solute carrier family 25 member 37)
- SLC2A3 (solute carrier family 2 member 3)
- SMCHD1 (structural maintenance of chromosomes flexible hinge domain containing 1)
- SOD2 (superoxide dismutase 2)
- SRGN (serglycin)
- SYNE1 (spectrin repeat containing nuclear envelope protein 1)
- TMSB4X (thymosin beta 4 X-linked)
- TPM3 (tropomyosin 3)
- TPT1 (tumor protein, translationally-controlled 1)
- TSPO (translocator protein)
- TXNIP (thioredoxin interacting protein)
- TYROBP (transmembrane immune signaling adaptor TYROBP)
- VIM (vimentin)
- VNN2 (vanin 2)
- ZFP36 (ZFP36 zinc finger CCCH-type)

Set: Bone Marrow-nampt Neutrophil
